Organism: Rattus norvegicus
Source: Rat Genome Database, Mammalian Phenotype annotations

Genes whose perturbation gives this phenotype (1):
- Myo15a (myosin XVA): PMID:21479269

Phenotype: abnormal b-wave implicit time
anomaly in the time from the onset of light stimulus to the peak of the b-wave
Identifier: MP:0012039
Parent terms: is a abnormal ERG implicit time
